positive regulation of presynaptic membrane organization
Macaca mulatta, Gene Ontology annotations

Any process that activates or increases the frequency, rate or extent of presynaptic membrane organization.

Identifier: GO:1901631
Synonyms: positive regulation of pre-synaptic membrane organization; positive regulation of presynaptic membrane organisation; up regulation of presynaptic membrane organisation; up regulation of presynaptic membrane organization; up-regulation of presynaptic membrane organisation; up-regulation of presynaptic membrane organization
Parent terms: is a positive regulation of cellular component organization; is a regulation of presynaptic membrane organization
Regulates: positively regulates presynaptic membrane organization
Aspect: biological process
Evidence codes: IEA electronic annotation; ISS sequence or structural similarity

Genes annotated directly (1):
- LRP4 (LDL receptor related protein 4): involved in, IEA; ISS
